# GOBP_POSITIVE_REGULATION_OF_HEMOPOIESIS

Organism: Homo sapiens
Source: MSigDB 2026.2.Hs, GO biological process

positive regulation of hemopoiesis

Members (169):
TM4SF19, IFNG, LIF, CASP8, HAX1, FADD, SOCS1, FOXP3, SOX13, IL2, CALCA, PBRM1, ARID2, AGER, BTK, IL12B, ZBTB16, GAS6, LGALS9, DDRGK1, CORO1C, IL36B, MIR145, HLA-G, IL12RB1,
TMEM64, CSF1, VNN1, RAG1, DLK1, XRCC6, AXL, IL4, TNFRSF11A, PPARGC1B, DCSTAMP, AMBRA1, SPI1, HSF1, VSIR, PHF10, IL2RG, RASGRP1, SMARCC2, SHH, FOXO3, BRD4, POU4F2, ANXA1, ACTB,
SMARCA4, CD27, PPP3CA, CBFB, MALT1, NFKBIZ, EP300, GPR65, ZBTB1, RUNX1, IL10, ACTL6A, SOX4, DUSP10, IL2RA, SMARCA2, MIR21, TESC, ADAM8, SYK, CTNNBIP1, RHOA, TNF, IL17A, ARID1A,
IL4R, IL2RB, CCR1, LILRB4, CD74, PCK1, INPP5D, NOTCH2, GATA3, CR1, ARID1B, MDK, PRKCZ, RARA, SMARCC1, GLI3, CD86, ACIN1, FES, CD4, PNP, SMARCD3, MMP14, NFKBID, BRD7,
SMARCE1, HLA-DRB1, IHH, TNFSF4, NCKAP1L, RPTOR, PLA2G3, SART1, IL23R, PIK3R6, TGFBR2, TREM2, SMARCD1, CD46, GLI2, OCSTAMP, ZMIZ1, NLRP3, HMGB1, RIPK1, TNFSF9, PCID2, NEDD9, PF4, SMARCB1,
KLHL25, BCL6, IL7R, CD80, HCLS1, ZAP70, EEIG1, ZFP36L1, PRKCA, MIR486-1, TRIB1, IL4I1, EVI2B, XBP1, RUNX3, LEF1, IL7, IL23A, ACTL6B, SOX12, TRAF6, PRKDC, TESPA1, CCL19, SMARCD2,
LILRB2, ZBTB7B, RHOH, AP3B1, TNFSF11, BRD2, TGFB1, IL18, TYROBP, KAT5, OPA1, ID2, IL34, IL5, NKAP, SOCS5, POU4F1, IL13RA1, HLA-DRA

Exact source: GO:1903708
